# Sec61 translocon complex

Organism: Nakaseomyces glabratus CBS 138
Source: Gene Ontology annotations
Aspect: cellular component
Evidence codes: IEA electronic annotation

A translocon complex that contains a core heterotrimer of conserved alpha, beta and gamma subunits, and may contain additional proteins (translocon-associated proteins or TRAPs); in budding yeast the core proteins are Sec61p, Sbh1p, and Sss1p. The Sec61 translocon complex functions in cotranslational and posttranslational translocation events.

Genes annotated directly (1):
- CAGL0A04191g: part of, IEA

Identifier: GO:0005784
Parent terms: is a translocon complex
